Organism: Homo sapiens
Source: Enrichr library PheWeb 2019
Set type: genes mapped to variants associated with a trait
Resource: http://pheweb.sph.umich.edu/

Genes (21):
SMOC2 DISP1 CIMIP2C UBQLN1 LINC01619 ADRA1B PROK2 ABAT LRP2 IL7 BTBD3 CIMAP1A AMPH MTERF1 BMP2 SEC24C PKD1 BET1L MEDAG TSC2 TRAV26-1

Gene set: Cerebral aneurysm
